Disease: dilated cardiomyopathy 1Z
Species: Homo sapiens
Database: GenCC gene-disease validity submissions
Identifier: MONDO:0012745

Genes (1):
- TNNC1 (troponin C1, slow skeletal and cardiac type): moderate (autosomal dominant, Ambry Genetics); definitive (autosomal dominant, ClinGen) PMID:2250022 PMID:4634985; strong (autosomal dominant, Labcorp Genetics (formerly Invitae)) PMID:12923187 PMID:15542288; strong (autosomal dominant, PanelApp Australia) PMID:8572189 PMID:11385718; 1 more
